Organism: Sus scrofa
Source: Gene Ontology annotations
Aspect: biological process
Evidence codes: IEA electronic annotation; ISS sequence or structural similarity

Genes annotated directly (2):
- GSC (goosecoid homeobox): involved in, IEA
- SOX9 (SRY-box transcription factor 9): involved in, ISS

GO term: neural crest cell fate specification
The process in which a cell becomes capable of differentiating autonomously into a neural crest cell in an environment that is neutral with respect to the developmental pathway; upon specification, the cell fate can be reversed.
Identifier: GO:0014036
Parent terms: is a stem cell fate specification; part of neural crest cell fate commitment
